# Carpenter syndrome

Organism: Homo sapiens
Source: DISEASES (Jensen lab), knowledge channel; confidence from 1 to 5

An acrocephalosyndactylia characterized by craniosynostosis, acrocephaly, obesity, syndactyly and polydactyly.

Genes annotated directly (2):
- MEGF8 (multiple EGF like domains 8): confidence 5, MedlinePlus
- RAB23 (RAB23, member RAS oncogene family): confidence 5, MedlinePlus

Identifier: DOID:0060234
Synonyms: ACPS 2; ACPS II; acrocephalopolysyndactyly type 2; acrocephalopolysyndactyly type II
Parent terms: is a acrocephalosyndactylia; is a syndrome
